# KIF2C

Organism: Homo sapiens
Source: miEAA, miRTarBase mature

microRNAs (68):
- hsa-miR-548ak
- hsa-miR-548k
- hsa-miR-548d-5p
- hsa-miR-548as-5p
- hsa-miR-548b-5p
- hsa-miR-548ap-5p
- hsa-miR-548i
- hsa-miR-583
- hsa-miR-3162-5p
- hsa-miR-34a-5p
- hsa-miR-548w
- hsa-miR-3154
- hsa-miR-20a-5p
- hsa-miR-124-3p
- hsa-miR-548av-5p
- hsa-miR-494-3p
- hsa-miR-142-5p
- hsa-miR-181d-5p
- hsa-miR-548j-5p
- hsa-miR-101-3p
- hsa-miR-4524a-3p
- hsa-miR-548a-5p
- hsa-miR-148a-3p
- hsa-miR-181a-5p
- hsa-miR-559
- hsa-miR-6858-3p
- hsa-miR-1321
- hsa-miR-152-3p
- hsa-miR-3675-3p
- hsa-miR-6075
- hsa-miR-7113-5p
- hsa-miR-423-3p
- hsa-miR-181c-5p
- hsa-miR-548l
- hsa-miR-548h-5p
- hsa-miR-548c-5p
- hsa-miR-186-3p
- hsa-miR-548ar-5p
- hsa-miR-4645-3p
- hsa-miR-7155-3p
- hsa-miR-1-3p
- hsa-miR-548ad-5p
- hsa-miR-92a-3p
- hsa-miR-4484
- hsa-miR-517-5p
- hsa-miR-148b-3p
- hsa-miR-548ab
- hsa-miR-548am-5p
- hsa-miR-1251-5p
- hsa-miR-548o-5p
- hsa-miR-4739
- hsa-miR-548y
- hsa-miR-548ay-5p
- hsa-miR-6760-5p
- hsa-miR-16-5p
- hsa-miR-4756-5p
- hsa-miR-548au-5p
- hsa-miR-548ae-5p
- hsa-miR-1303
- hsa-miR-3136-3p
- hsa-miR-4276
- hsa-miR-548aq-5p
- hsa-miR-545-5p
- hsa-miR-8054
- hsa-miR-181b-5p
- hsa-miR-4262
- hsa-miR-4330
- hsa-miR-548bb-5p
